Organism: Escherichia coli K-12
Source: Gene Ontology annotations
Aspect: molecular function
Evidence codes: IBA biological aspect of ancestor; IDA direct assay; IPI physical interaction

Genes annotated directly (3):
- hybE (hydrogenase 2-specific chaperone): enables, IPI with hybC PMID:12914940; IPI with hybO PMID:12914940
- secA (protein translocation ATPase): enables, IDA PMID:2170023
- secB (protein export chaperone SecB): enables, IDA PMID:2664780; IBA

GO term: preprotein binding
Binding to a preprotein, the unprocessed form of a protein destined to undergo co- or post-translational processing.
Identifier: GO:0070678
Synonyms: unprocessed protein binding
Parent terms: is a protein binding
